Small ligand GPCRs
Homo sapiens, Harmonizome dataset WikiPathways Pathways 2024

Link: https://www.wikipathways.org/pathways/WP247.html
Set type: pathway
Association: protein-pathway associations from curated pathways
Measurement: association by literature curation

Genes (19):
- PTGER2 (prostaglandin E receptor 2)
- PTGFR (prostaglandin F receptor)
- S1PR1 (sphingosine-1-phosphate receptor 1)
- PTGER4 (prostaglandin E receptor 4)
- S1PR3 (sphingosine-1-phosphate receptor 3)
- S1PR4 (sphingosine-1-phosphate receptor 4)
- TBXA2R (thromboxane A2 receptor)
- GPR50 (G protein-coupled receptor 50)
- PTGIR (prostaglandin I2 receptor)
- PTGDR (prostaglandin D2 receptor)
- PTGER1 (prostaglandin E receptor 1)
- MTNR1A (melatonin receptor 1A)
- CNR2 (cannabinoid receptor 2)
- LPAR1 (lysophosphatidic acid receptor 1)
- PTAFR (platelet activating factor receptor)
- CNR1 (cannabinoid receptor 1)
- MTNR1B (melatonin receptor 1B)
- S1PR2 (sphingosine-1-phosphate receptor 2)
- PTGER3 (prostaglandin E receptor 3)
